7-Ethyl-10-hydroxycamptothecin
Homo sapiens, DSigDB

Evidence: ChEMBL activity

Targets (1):
- TOP1 (DNA topoisomerase I)
